Organism: Escherichia coli K-12 MG1655
Source: iModulonDB, dataset precise1k
Method: independent component analysis of an RNA expression compendium
Expression variance explained: 0.53%

Member genes:
- fsr (b0479): fosmidomycin efflux pump [Inorganic ion transport and metabolism]
- tfaX (b0563): DLP12 prophage; protein TfaX [Function unknown]
- dgcI (b0834): putative diguanylate cyclase DgcI [Signal transduction mechanisms]
- gfcA (b0987): threonine-rich inner membrane protein GfcA
- dgcT (b1025): putative diguanylate cyclase DgcT [Signal transduction mechanisms]
- pqqL (b1494): putative zinc peptidase [Function unknown]
- yddB (b1495): putative TonB-dependent receptor [Inorganic ion transport and metabolism]
- yddA (b1496): ABC transporter family protein YddA [Inorganic ion transport and metabolism]
- fumD (b1675): fumarase D [Function unknown]
- gdhA (b1761): glutamate dehydrogenase [Amino acid transport and metabolism]
- yebQ (b1828): putative transporter YebQ [Amino acid transport and metabolism]
- ftnB (b1902): putative ferritin-like protein [Inorganic ion transport and metabolism]
- yedA (b1959): putative transporter YedA [Amino acid transport and metabolism]
- yeeD (b2012): putative sulfurtransferase YeeD [Post-translational modification, protein turnover,and chaperones]
- yeeE (b2013): inner membrane protein YeeE [Function unknown]
- yfaZ (b2250): putative porin YfaZ [Function unknown]
- evgA (b2369): DNA-binding transcriptional activator EvgA [Transcription]
- evgS (b2370): sensory histidine kinase EvgS [Signal transduction mechanisms]
- ygaY (b2681): putative transporter YgaY, N-terminal fragment [Amino acid transport and metabolism]
- ygaH (b2683): L-valine exporter subunit YgaH [Function unknown]
- mprA (b2684): DNA-binding transcriptional repressor MprA [Transcription]
- yghE (b2969): putative type II secretion system L-type protein [Intracellular trafficking, secretion, and vesicular transport]
- yghF (b2970): putative type II secretion system C-type protein [Intracellular trafficking, secretion, and vesicular transport]
- yghG (b2971): lipoprotein YghG [Cell wall/membrane/envelope biogenesis]
- pppA (b2972): prepilin peptidase [Cell motility]
- yqiJ (b3050): putative inner membrane protein [Post-translational modification, protein turnover,and chaperones]
- yraQ (b3151): permease family protein YraQ [Function unknown]
- gdx (b4148): guanidinium exporter [Intracellular trafficking, secretion, and vesicular transport]
- iraD (b4326): anti-adaptor protein IraD, inhibitor of sigma(S) proteolysis [Function unknown]
- kptA (b4331): RNA 2'-phosphotransferase [Translation, ribosomal structure and biogenesis]
- yghJ (b4466): putative lipoprotein YghJ [Cell wall/membrane/envelope biogenesis]
- ycgH (b4491): putative transporter component, N-terminal fragment [Cell wall/membrane/envelope biogenesis]
- ytiD (b4721): protein YtiD

iModulon: Membrane iModulon
Function: Membrane-related stress response regulators, transporters, multidrug resistance
Category: Uncharacterized
